Organism: Homo sapiens
Source: Enrichr library Enrichr Users Contributed Lists 2020
Set type: gene lists contributed by users
Resource: https://maayanlab.cloud/Enrichr

Down-regulated or lower (140):
TRAPPC5, EPHB4, RUVBL2, TTYH3, TSR3, KRT8, FASTK, RAB11B, TOMM40, ZFPL1, AKT2, MAP2K2, RAVER1, GTF2F1, SLC52A1, FBXW5, TTLL12, PTPRF, RBM10, WDR18, PRKCSH, CAPN1, TMEM259, BLVRB, XAB2,
GATAD2A, UPF1, FARSA, JUP, SHARPIN, COPE, BCAM, HSPBP1, HMGA1, NDUFS7, JUNB, PLXNB2, HCFC1, CYB5R3, GAA, ATP13A1, POLD2, UBE2S, SLC52A2, PUF60, ARHGDIA, NUCB1, CLUH, BSG, POR,
MED15, GUK1, NFIC, SGTA, PKN1, ACTN4, SLC25A39, NDUFV1, NCLN, SLC75A1, KIF1C, MED16, PGLS, TSPAN4, RALY, ZNF703, PRRC2A, TWF2, LLGL2, MBOAT7, SCAP, MCM5, SSNA1, SERINC2, POLR2E,
PCYT2, PPP6R1, FASN, ZC3H18, CDC42EP1, SYNGR2, FLNA, TRIM28, STK25, MLST8, MAF1, DUS1L, SF3A2, SART1, NOSIP, BTBD2, GRN, PRPF6, DPP9, MRPL28, EIF4G1, PFKL, KLC2, MYBL2, AP1B1,
EPHA2, PLOD3, G6PD, PLD3, PHPT1, CLPTM1, INTS1, ADRM1, DDX54, SLC7A5, UBXN6, MPST, APRT, PIEZO1, FSTL3, BCKDHA, LONP1, GPS1, KRT19, MVD, IRF3, FSCN1, ERF, LMNA, EEF2,
FLII, FOXP4, PTGES2, MYADM, SIPA1L3, SH3GL1, BCAR1, TKT, CYBA, ARPC1B, LMNB2, ZYX, POLD1, LMAN2, CTSD

Gene list: SARS-COV-2-S4-1-DOWN CALCIPOTRIENE
